increased hematocrit
Mus musculus (genes given as human orthologs), Harmonizome dataset MPO Gene-Phenotype Associations

An increase in the volume of packed erythrocytes in a blood specimen. (Human Phenotype Ontology, HP_0001899)

Link: http://www.informatics.jax.org/searches/Phat.cgi?id=MP:0002608
Set type: phenotype
Association: gene-phenotype associations from phenotyping studies of knockout mice
Measurement: association by various assays depending on phenotype

Genes (42):
- ABCD1 (ATP binding cassette subfamily D member 1)
- AQP2 (aquaporin 2)
- AVPR2 (arginine vasopressin receptor 2)
- BSND (barttin CLCNK type accessory subunit beta)
- CASR (calcium sensing receptor)
- CLDN7 (claudin 7)
- CLEC10A (C-type lectin domain containing 10A)
- CLK1 (CDC like kinase 1)
- DKK3 (dickkopf Wnt signaling pathway inhibitor 3)
- EDN2 (endothelin 2)
- EGLN1 (egl-9 family hypoxia inducible factor 1)
- EPAS1 (endothelial PAS domain protein 1)
- EPOR (erythropoietin receptor)
- FAHD2B (fumarylacetoacetate hydrolase domain containing 2B)
- FES (FES proto-oncogene, tyrosine kinase)
- HMGB3 (high mobility group box 3)
- JAK2 (Janus kinase 2)
- KCNJ1 (potassium inwardly rectifying channel subfamily J member 1)
- KCNN4 (potassium calcium-activated channel subfamily N member 4)
- KIT (KIT proto-oncogene, receptor tyrosine kinase)
- LCN2 (lipocalin 2)
- LOC102723475 (potassium voltage-gated channel subfamily E regulatory subunit 1B)
- MAPK10 (mitogen-activated protein kinase 10)
- MAPRE3 (microtubule associated protein RP/EB family member 3)
- MB (myoglobin)
- MED18 (mediator complex subunit 18)
- MTRF1 (mitochondrial translation release factor 1)
- MYSM1 (Myb like, SWIRM and MPN domains 1)
- NPR3 (natriuretic peptide receptor 3)
- NR3C2 (nuclear receptor subfamily 3 group C member 2)
- RETREG3 (reticulophagy regulator family member 3)
- RXFP2 (relaxin family peptide receptor 2)
- SACK1G (scaffolding CK1 anchoring protein G)
- SECISBP2 (SECIS binding protein 2)
- SLC12A1 (solute carrier family 12 member 1)
- SLC40A1 (solute carrier family 40 member 1)
- TMPO (thymopoietin)
- TRPC2 (transient receptor potential cation channel subfamily C member 2 (pseudogene))
- TTLL1 (TTL family tubulin polyglutamylase complex subunit L1)
- VANGL2 (VANGL planar cell polarity protein 2)
- VHL (von Hippel-Lindau tumor suppressor)
- XBP1 (X-box binding protein 1)
